# regulation of appetite

Organism: Gallus gallus
Source: Gene Ontology annotations
Aspect: biological process
Evidence codes: IEA electronic annotation; ISS sequence or structural similarity

Any process which modulates appetite, the desire or physical craving for food.

Genes annotated directly (1):
- SCT (secretin): involved in, ISS

Genes annotated directly: involved in, IEA (5):
CHRNA3 CHRNB4 HTR4 POMC PTER

Further genes annotated to more specific terms (13):
GHRL, CARTPT, ADCY3, GDF15, GHSR, FASN, LEP, MKKS, GCG, PPARA, LOC100859819, MC4R, BBS4

Identifier: GO:0032098
Parent terms: is a regulation of biological quality; part of response to nutrient levels
Child terms with annotated genes: negative regulation of appetite (10); positive regulation of appetite (3)
